GAREM2 (Homo sapiens): relations recorded in curated interaction databases

GAREM2 interacts with ECPAS (BioGRID) [PMID 20682791]; GAREM1 (BioGRID) [PMID 33961781]; GRB2 (IntAct/BioGRID) [PMID 21706016, 24003223, 28514442, 33961781]; ITSN1 (BioGRID) [PMID 22558309]; ITSN2 (BioGRID) [PMID 22558309]; KIF23 (BioGRID) [PMID 31586073]; NTRK1 (BioGRID) [PMID 25921289]; PTPN11 (BioGRID) [PMID 24003223]; TOP3B (BioGRID) [PMID 35748872].